KCL22
Homo sapiens, Harmonizome dataset DepMap CRISPR Gene Dependency

Link: https://depmap.org/portal/cell_line/ACH-000983
Set type: cell line
Association: gene-cell line associations by sensitivity of cell line to gene knockdown
Measurement: relative cell proliferation

Genes (440):
TBCK, HIVEP2, NFATC1, BCR, AP1S1, ABL1, AGPS, BMI1, AGFG1, PPP1R21, GNPAT, OPA3, TMEM132E, DCLK1, PPP3R1, PDCD10, AAR2, PEX16, NAIF1, NUDT5, AP1M1, STAP2, GEN1, TBC1D14, GATA2,
GBE1, OR6X1, VPS13A, PLXNA2, SVEP1, STEAP3, SOCS1, HEATR5B, F13B, ASH1L, IQCJ, CDKN2B, STAT5B, OR2W3, SEC14L1, SC5D, DMPK, KAT6A, CDRT15L2, RUNX1, GAB2, CDK10, FBXO7, LMO2, PICALM,
PEDS1, SLC5A3, ELOVL1, DCAF16, SLC19A1, RAX2, PEX7, AIP, RAB5B, RNF43, SREK1IP1, ZNF284, CALCR, AP1G1, TRPS1, ALAS1, ZNF124, PEX2, BABAM2, KPTN, DRAXIN, ZC3H4, ANO7, CHN1, INPPL1,
HMBS, ALAD, GATM, MOCS2, NLRP7, SCAF4, ITM2C, PEX5, PCYT2, AP2B1, EBF3, TAL1, SYNPO2, SLF2, COG5, PEX10, STK36, TTC14, CITED2, PFKM, FLI1, ABCD3, RNF223, UROS, LAMP5,
RCSD1, GPANK1, MARCHF6, SMCHD1, MRGPRX4, CHRNA4, TFAP2E, VPS33B, SYNRG, ADAD2, ACSS2, CXCL1, CALR, PBX2, REV1, CYP4F11, YIPF5, LEO1, SCPEP1, HNRNPD, IREB2, OR2AG1, CMTR2, IFIH1, OR5H6,
KRT35, NRXN1, EZH2, ARL10, ANKRD13D, KBTBD8, CENPV, CTDSPL2, MANBAL, OR10H1, MED13L, NKAIN1, UBE2J2, ITPR1, MTF1, PCDH11X, CAPN9, MOB3A, INF2, APOBEC3A, S100A14, PPCDC, UNC13A, SLC43A1, PEX13,
TEX14, STK11, ZNF622, REXO2, AQP11, BRPF1, CTXN3, MSLN, CNOT10, NOTUM, SCO2, PEX12, MEF2C, FAR1, EBF2, CEP170B, TECR, DHX29, SOS1, PCP4L1, ANO8, MPRIP, PPP3CA, DIAPH1, KDM5C,
TSC1, TBXAS1, SPTLC2, EBI3, TMEFF2, NNAT, CPA5, LNX1, CORT, KRT4, BORCS6, DCPS, ANKRD52, CDYL, USP32, MYB, RAB5C, PARL, HIF1AN, PTEN, TTC9B, IBSP, PPCS, PET117, ATAD1,
HDAC1, USP3, CCDC106, TRIB1, PHC2, PRM2, SH3BP5L, YIPF3, KRTAP10-1, SLC46A2, PLTP, DDI2, CAB39, MRPL22, MED23, EMC6, RAB11B, ABHD11, B3GALNT2, KHDC3L, TRIP12, TSC2, HTR3B, KRT7, CRABP1,
PLA2G15, LILRA5, RNF32, CLPB, CCNT1, SYNGAP1, KDSR, NGRN, MCUR1, PDK2, MICOS13, CBFB, MTIF2, CCND3, SDC1, PTAR1, NANP, BCKDHB, CCDC142, CXCL2, CBX4, NCDN, TDP2, FRY, TIMM17A,
KRTAP10-8, GOLGA6L6, KGD4, PRKAR1A, HDHD5, FASTKD5, TADA2B, IDH3B, PHOSPHO1, MCRIP2, SPOP, LRRC8B, WASHC4, TMEM92, ADK, NPBWR1, COG6, GARIN4, TICAM1, LDB1, EGLN2, ACD, IER3IP1, YME1L1, MBL2,
CLN6, PEX6, CFAP300, ATP1B3, DOT1L, SDHA, WDR59, MMGT1, NSRP1, TPTE2, CHAD, KMT2A, TEKTL1, RPL22L1, CENPP, GLIPR1, PDZK1, OR1L4, NOSIP, FASN, AASDHPPT, IFT20, BLM, NMRK2, PI4KB,
MRPL42, HDAC2, LIG3, ZMYND8, RRH, DARS2, TADA1, EVA1C, CAST, TGM1, CENPO, CD2BP2, H1-6, CCDC9, OR14A16, PEX3, GOT1, ADAT2, TRMT13, SH3GL1, TEAD4, DTD1, GNG5, CPLX2, KRTAP19-6,
TAGLN, MIMS1, CSNK1A1L, MTMR9, TMEM239, SSX1, WDR44, AFTPH, LNPEP, NMNAT1, CCDC90B, KLRC3, RMND1, SVIL, HAGHL, COX10, HCCS, STK40, SAP25, OR2M7, EIPR1, COQ6, ZFYVE27, HMGCLL1, NDEL1,
FH, TIFAB, LMX1B, MRPL2, RCC2, TAC1, POLG, GDPD3, MPV17L2, SLC6A20, MLX, CYB5B, TMEM167A, RPRD2, FLII, HOXB4, PPP1R3C, MRM2, TRUB2, UVRAG, PYGM, CASP1, COG4, CARF, PAXIP1,
MRPS9, KRTAP5-10, TMEM141, VAMP2, RPUSD3, COG7, SPINK6, KRT39, GTPBP3, TSKU, CSF3, IBA57, HTRA2, MRPL48, MRPL40, GRHPR, FIGNL1, SIRT4, ACP5, ALMS1, TBC1D15, TEX26, EED, CTC1, LCMT1,
RBSN, TAF5L, TOM1L2, GATB, CSMD2, NUFIP2, ACACA, RABL2A, MRPL46, DHODH, DDX1, PLPPR3, E2F3, TBC1D23, RHOXF2B, PARD6A, WFDC1, CDK13, MZB1, STN1, CACNA2D2, MED25, TPRX1, PARN, RMI2,
BANK1, GLB1L, MTHFD1, VPS45, DMAC2L, NFATC3, ORAI2, COA3, CEP55, MTA2, MRPL13, CCNC, MEAF6, GET4, PENK
